# RNA polymerase I core factor complex

Organism: Aspergillus nidulans FGSC A4
Source: Gene Ontology annotations
Aspect: cellular component
Evidence codes: IBA biological aspect of ancestor; IEA electronic annotation

A RNA polymerase I-specific transcription factor complex that is required for the transcription of rDNA by RNA polymerase I. In yeast the complex consists of Rrn6p, Rrn7p, and Rrn11p.

Genes annotated directly (3):
- ANIA_01391 (uncharacterized protein): part of, IBA
- ANIA_05921 (uncharacterized protein): part of, IBA
- ANIA_10501 (TFIIB-type zinc finger domain-containing protein): part of, IBA; IEA

Identifier: GO:0070860
Parent terms: is a RNA polymerase I transcription regulator complex
